Compounds and their targets, Probes & Drugs
Organism: Homo sapiens

PD-118440: DRD2 (biochemical pActivity 6.22); DRD1 (biochemical pActivity 5.0)
PD133225: DRD2 (biochemical pActivity 6.26)
PD181033: DRD2 (biochemical pActivity 6.33)
PD-135111: DRD2 (biochemical pActivity 6.36)
PD-137789: DRD2 (biochemical pActivity 6.38)
PD241287: DRD2 (biochemical pActivity 6.3; cellular pActivity 6.24); DRD3 (biochemical pActivity 8.02; cellular pActivity 8.15)
PD-135188: DRD2 (biochemical pActivity 6.45)
A-437203: DRD2 (biochemical pActivity 6.46); DRD3 (antagonist; biochemical pActivity 8.54; drug target)
PD090126: DRD2 (biochemical pActivity 6.47); HTR2A (biochemical pActivity 6.41); DRD3 (cellular pActivity 8.43)
PD179300: DRD2 (biochemical pActivity 6.47); HTR2A (cellular pActivity 7.04); DRD1 (cellular pActivity 7.64)
PD-120697: DRD2 (biochemical pActivity 6.48)
Atherosperminine: DRD2 (biochemical pActivity 6.49); DRD1 (biochemical pActivity 5.54); BCHE (biochemical pActivity 4.71)
A-690344: DRD2 (biochemical pActivity 6.5); DRD3 (biochemical pActivity 8.89)
PD089599: DRD2 (biochemical pActivity 6.51); SLC6A4 (cellular pActivity 5.92)
ICX5608831: DRD2 (biochemical pActivity 6.54); DRD4 (biochemical pActivity 6.54); DRD3 (biochemical pActivity 7.22; cellular pActivity 7.22)
GSK598809: DRD2 (biochemical pActivity 6.56; cellular pActivity 6.4); DRD3 (biochemical pActivity 7.34; cellular pActivity 8.8); KCNH2 (biochemical pActivity 6.2)
ICX5609009: DRD2 (biochemical pActivity 6.57)
ICX5600026: DRD2 (biochemical pActivity 6.57; cellular pActivity 6.57); DRD3 (biochemical pActivity 6.77; cellular pActivity 6.77); DRD4 (biochemical pActivity 9.28; cellular pActivity 9.28)
A-706149: DRD2 (biochemical pActivity 6.61); DRD3 (biochemical pActivity 9.1)
ICX5600027: DRD2 (biochemical pActivity 6.64; cellular pActivity 6.64); DRD3 (biochemical pActivity 7.51; cellular pActivity 7.51); DRD4 (biochemical pActivity 9.28; cellular pActivity 9.28)
PD089607: DRD2 (biochemical pActivity 6.66); SLC6A4 (cellular pActivity 7.21)
PD092032: DRD2 (biochemical pActivity 6.71); DRD3 (biochemical pActivity 7.33)
PD-135385: DRD2 (biochemical pActivity 6.72)
PD-137821: DRD2 (biochemical pActivity 6.72)
PD093430: DRD2 (biochemical pActivity 6.75); DRD3 (biochemical pActivity 9.14)
PD090591: DRD2 (biochemical pActivity 6.77); DRD3 (biochemical pActivity 6.66); DRD4 (biochemical pActivity 6.29)
PD091633: DRD2 (biochemical pActivity 6.77); DRD4 (biochemical pActivity 6.28); DRD3 (biochemical pActivity 6.66)
PD179208: DRD2 (biochemical pActivity 6.8); HTR1A (biochemical pActivity 7.8); HTR2A (biochemical pActivity 7.35)
PHNO: DRD2 (biochemical pActivity 6.83; cellular pActivity 8.21); DRD4 (biochemical pActivity 6.15); DRD3 (biochemical pActivity 9.8; cellular pActivity 9.68)
PD133214: DRD2 (biochemical pActivity 6.84; cellular pActivity 5.01)
FLESINOXAN: DRD2 (biochemical pActivity 6.85); HTR1A (agonist; biochemical pActivity 9.3; cellular pActivity 8.18)
PD089601: DRD2 (biochemical pActivity 6.85); SLC6A4 (cellular pActivity 8.52)
PD-135540: DRD2 (biochemical pActivity 6.89)
IODOPRIDE: DRD2 (biochemical pActivity 6.9)
PD093428: DRD2 (biochemical pActivity 6.9); DRD3 (biochemical pActivity 6.65)
Ro-21-7767: DRD2 (biochemical pActivity 6.92); DRD1 (biochemical pActivity 6.02)
PD092048: DRD2 (biochemical pActivity 6.92); DRD3 (biochemical pActivity 7.02)
PD217075: DRD2 (biochemical pActivity 6.92); DRD4 (cellular pActivity 7.04)
PD089593: DRD2 (biochemical pActivity 6.92); SLC6A4 (cellular pActivity 7.39)
CI 1007: DRD2 (biochemical pActivity 6.95)
